Dermatomyositis
Homo sapiens, miEAA, HMDD precursor

microRNAs (3):
- hsa-mir-205
- hsa-mir-146a
- hsa-mir-206
